Organism: Sus scrofa
Source: Gene Ontology annotations
Aspect: biological process
Evidence codes: IEA electronic annotation

Genes annotated directly (3):
- TRAF6 (TNF receptor associated factor 6): involved in, IEA
- IL17RA (interleukin 17 receptor A): involved in, IEA
- TRAF3IP2 (TRAF3 interacting protein 2): involved in, IEA

GO term: interleukin-17A-mediated signaling pathway
The series of molecular signals initiated by interleukin-17A binding to its receptor on the surface of a target cell, and ending with the regulation of a downstream cellular process, e.g. transcription.
Identifier: GO:0038173
Synonyms: IL-17A-mediated signaling pathway; IL17A signaling pathway; interleukin-17A-mediated signalling pathway
Parent terms: is a cytokine-mediated signaling pathway
